Organism: Homo sapiens
Source: MSigDB 2026.2.Hs, GO biological process

Members (34):
- AGO2 (argonaute RISC catalytic component 2)
- BTG2 (BTG anti-proliferation factor 2)
- CNOT1 (CCR4-NOT transcription complex subunit 1)
- CNOT10 (CCR4-NOT transcription complex subunit 10)
- CNOT11 (CCR4-NOT transcription complex subunit 11)
- CNOT12 (CCR4-NOT transcription complex subunit 12)
- CNOT2 (CCR4-NOT transcription complex subunit 2)
- CNOT3 (CCR4-NOT transcription complex subunit 3)
- CNOT4 (CCR4-NOT transcription complex subunit 4)
- CNOT6 (CCR4-NOT transcription complex subunit 6)
- CNOT6L (CCR4-NOT transcription complex subunit 6 like)
- CNOT7 (CCR4-NOT transcription complex subunit 7)
- CNOT8 (CCR4-NOT transcription complex subunit 8)
- CNOT9 (CCR4-NOT transcription complex subunit 9)
- CPEB3 (cytoplasmic polyadenylation element binding protein 3)
- EIF4ENIF1 (eukaryotic translation initiation factor 4E nuclear import factor 1)
- NOCT (nocturnin)
- PABPC1 (poly(A) binding protein cytoplasmic 1)
- PAN2 (poly(A) specific ribonuclease subunit PAN2)
- PAN3 (poly(A) specific ribonuclease subunit PAN3)
- PARN (poly(A)-specific ribonuclease)
- PDE12 (phosphodiesterase 12)
- PNLDC1 (PARN like ribonuclease domain containing exonuclease 1)
- SAMD4A (sterile alpha motif domain containing 4A)
- SAMD4B (sterile alpha motif domain containing 4B)
- TENT4A (terminal nucleotidyltransferase 4A)
- TENT4B (terminal nucleotidyltransferase 4B)
- TNRC6A (trinucleotide repeat containing adaptor 6A)
- TNRC6B (trinucleotide repeat containing adaptor 6B)
- TNRC6C (trinucleotide repeat containing adaptor 6C)
- TOB1 (transducer of ERBB2, 1)
- ZFP36 (ZFP36 zinc finger CCCH-type)
- ZFP36L1 (ZFP36 like 1 zinc finger CCCH-type)
- ZFP36L2 (ZFP36 like 2 zinc finger CCCH-type)

Set: GOBP_NUCLEAR_TRANSCRIBED_MRNA_POLY_A_TAIL_SHORTENING
nuclear-transcribed mRNA poly(A) tail shortening
Exact source: GO:0000289
